KDM5B (lysine demethylase 5B)
Homo sapiens, ChEA3 tissue library, prostate

Content: genes co-expressed with the factor in samples of this tissue

Co-expressed genes (300):
SHOC2, FNBP1L, CNST, CTNND1, CDH1, MED23, MEX3C, WDR26, IRF6, SHTN1, SDAD1P1, FAM47E-STBD1, DIP2B, CLCN3, OCLN, USP54, ZNF654, MANBA, CCDC93, FHIP2A, FHIP1A, GALNT3, ARHGAP35, NMNAT2, TMEM86A,
PRDM4, DUSP10, GSK3B, GRB10, PIK3R3, MAP2K4, CTNNB1, TCP11L1, RMND5A, DUSP8, MYRIP, FOXO3, RAB3GAP2, RCOR1, USP47, DENND1B, ZNF597, KIFAP3, UBE4B, BMF, RP11-1319K7.1, RP11-195E2.2, WBP1L, AP1G1, RAB6A,
HTT, VGLL4, XPR1, CPEB4, DGKH, ELF1, WDR37, UFL1, AREL1, RAPGEF2, CYFIP2, HOMEZ, ABCA12, SPRING1, OGA, CMTM4, GALNT10, CCNI, SELENBP1, CAMSAP2, ZNF610, STX3, KIDINS220, FARP2, ATF6,
CYP2C9, GOLPH3L, EIF4G3, BMPR2, KRTAP5-1, H3C6, MINDY3, GPATCH2, SLC12A6, WDR44, ZMYM4, ARRDC3, ZFHX2, ZFP28, BTBD7, KLHL12, JARID2, PPP2R2A, DSC2, PIK3C2B, PLEKHB1, SESN3, TPPP, MPZL3, EFNB2,
ARHGAP32, PRMT9, MFSD6, ZBED6, DSP, ATP9A, CFAP43, MAP1B, CASK, IGF2R, SLFN5, PTPRR, PDE10A, PGM2, CSMD1, CLASP1, GALNT4, ITPRID2, TRAF6, ST3GAL1, F11R, PCDH11Y, TMEM59L, PPP1R10, SGMS1,
RAB25, AMBRA1, MTND4P20, C16orf89, PEX19, ADGRG6, SLC41A2, DUSP16, CTC1, CCDC6, ZSCAN31, HEATR5B, RP2, LRRN1, PRKD1, ZNF132, PEX7, KIF1B, ZC3H11A, DHX32, KLHL2, PIK3C2A, KLHL7, MIA3, KDM6A,
PTPN13, CEND1, ZNF217, ZNF518B, LUZP2, PBRM1, SCAND3, PGAM1P7, GPR137B, THRB, GRAMD1C, ATP6V1A, ZBED4, REST, RP11-514O12.4, RP11-241F15.1, KRT20, ETV3, APH1B, RP11-345J4.3, ATP7A, CTC-359D24.3, KIF3B, PUM1, ACTR8,
ZNF84, KIAA0232, RNF111, COP1, ZBTB21, MED13, PMS2, SUFU, EXOC8, SLC22A2, VEZT, SPTLC2, MATCAP2, RP11-288C17.1, FEM1B, SERINC1, ZKSCAN2, ZNF134, MTRNR2L2, CDON, SLC9A1, OR7E115P, ZNF772, TBL1Y, OXSR1,
SOWAHB, MAP2, CASP3, GUSBP9, ZPLD1, SPAST, KRT89P, EXPH5, SESN1, MSX2, ZNF143, C10orf62, SIPA1L2, TTC9, CCDC83, DDX6, MARK2, FCGR2A, NRG3, ZNF648, EIF4EBP2, RP11-1415C14.3, SUSD4, KRABD2, MIGA1,
DCTN5, PAK2, STX6, CELF1, TP53BP2, BTBD10, TOX3, ZBTB43, DPYSL4, TMEM107, LRRC27, SBNO1, RP11-249L21.4, KLHL20, RP11-497H16.8, TBC1D9, CEP350, HOGA1, USP9X, RANBP10, ZNF81, RABIF, MICU1, GNL3, MAST4,
CEP170P1, CLIC4P1, LINC00328-2P, MXI1, CCDC186, PHLPP1, HES7, SWT1, PMS2P4, SLC19A2, SLC6A19, MMP16, USP9Y, SGPL1, CALCA, FRS2, ZNF679, ZSCAN2, MAGI3, GPR12, BP-21264C1.1, BNIP3L, ADAMTS1, TP53TG3, VN1R108P,
RP11-638I8.1, GAREM1, RABGGTB, GTF2IP4, MARK1, TAF7, GASK1B, FRMPD1, NPM1P14, HINT3, UBTD2, ZNF627, VTA1, LHX4, FAM168A, ACER2, ADGRA1, RAB10, SLC30A10, AFF4, INTS4, SNN, BMS1P8, GNPTAB, CSKMT
